Organism: Bos taurus
Source: Gene Ontology annotations
Aspect: molecular function
Evidence codes: IBA biological aspect of ancestor; IEA electronic annotation

Genes annotated directly (3):
- LRRK2: enables, IBA; IEA
- MAP3K20: enables, IEA
- MAP3K11: enables, IBA; IEA

Genes annotated directly: enables, IBA (4):
MAP3K10, MAP3K21, MAP3K9, RIPK2

GO term: JUN kinase kinase kinase activity
Catalysis of the reaction: JNKK + ATP = JNKK phosphate + ADP. This reaction is the phosphorylation and activation of JUN kinase kinases (JNKKs).
Identifier: GO:0004706
Synonyms: JNKKK
Parent terms: is a MAP kinase kinase kinase activity
